Organism: Sus scrofa
Source: Gene Ontology annotations
Aspect: cellular component
Evidence codes: IBA biological aspect of ancestor; IEA electronic annotation

Genes annotated directly (3):
- RBX1 (ring-box 1): part of, IBA; IEA
- DET1: part of, IBA
- GLMN (glomulin, FKBP associated protein): part of, IBA; IEA

Genes annotated directly: part of, IEA (12):
CUL1, CUL5, CUL9, A0A4X1USS0, ZSWIM8, CUL2, CUL3, CUL4B, A0A5G2RAW8, CAND1, ANAPC11, CUL4A

Further genes annotated to more specific terms (182):
FBXL7, KLHL9, GAN, CKS1B, A0A286ZW56, DCAF1, KBTBD6, DCAF5, FBXL16, DCAF16, TRIM21, FEM1B, ARMC5, KCTD2, DCAF4, FBXL3, ANAPC16, KLHL29, FBXO42, CDC20B, CDC16, KLHL7, DCAF8, FBXO32, FBXO31,
DEPDC5, WDR77, LRR1, BTRC, KLHL38, DCAF15, FBXO22, CKS2, SKP2, KLHL20, LOC100517830, SOCS7, FBXW4, CUL7, KLHL25, TNFAIP1, LRRC58, FBXO17, FBXO4, KBTBD2, KLHDC2, KLHL28, DCAF10, SPSB4, A0A287AB25,
A0A8D0P6A0, ANAPC1, FBXO48, KLHL41, COP1, UBE2C, ANAPC13, KLHL22, USP47, KLHL24, LRRC75A, APPBP2, AMN1, PRAME, SOCS2, LOC100625127, KLHL35, FBXL17, SPOP, LRRC41, KLHL26, ZYG11A, ZSWIM6, CDC26, KLHDC3,
CCIN, KLHL40, FBXL6, TRPC4AP, ANAPC10, A0A286ZHX0, LOC100737926, KLHL18, VHL, FBXO11, RAB40C, KCTD10, FBXO45, FBXO44, FBXL21, F1RI37, KLHL32, CRBN, ZYG11B, UBE2S, SKP1, KLHL12, SPSB2, SPOPL, FBXW8,
FBXO39, FBXO9, KLHL30, ANAPC7, DTL, DDA1, LOC100737881, DCAF13, A0A8W4FNH2, DCAF17, ZSWIM5, FEM1A, KBTBD12, RNF7, CACYBP, FBH1, ERCC8, FBXL5, KBTBD3, F1SPW0, KLHL2, ARIH1, CCNF, ENC1, A0A287AHD6,
ELOB, ARIH2, KCTD5, LOC100517101, CDC23, FBXW5, KBTBD7, ZSWIM4, ANAPC5, MAD2L2, IVNS1ABP, KBTBD13, FBXL8, NCCRP1, SPSB3, PCMTD1, FBXL18, KEAP1, COMMD1, TMEM183A, KBTBD8, FBXO46, KLHL10, KLHL6, ASB4,
FBXL22, PLEKHN1, FBXL2, A0A8W4F7C7, FBXL13, AMBRA1, ASB9, DDB2, DCAF6, FBXL15, KLHL42, KLHL4, KLHL36, KLHL13, KLHL8, DCAF12, KLHL23, KLHL15, CDC20, FBXW7, KCTD13, ANAPC4, FBXW11, KLHL21, DCAF7,
KLHDC10, FBXO15, FEM1C, ANAPC15, A0A286ZRG3, DCAF12L2, WDTC1

GO term: cullin-RING ubiquitin ligase complex
Any ubiquitin ligase complex in which the catalytic core consists of a member of the cullin family and a RING domain protein; the core is associated with one or more additional proteins that confer substrate specificity.
Identifier: GO:0031461
Synonyms: CRL complex; cullin complex
Parent terms: is a ubiquitin ligase complex
Child terms with annotated genes: anaphase-promoting complex (17); SCF ubiquitin ligase complex (58); Cul2-RING ubiquitin ligase complex (33); Cul3-RING ubiquitin ligase complex (55); Cul5-RING ubiquitin ligase complex (15); Cul7-RING ubiquitin ligase complex (5); Cul4-RING E3 ubiquitin ligase complex (31)
